Set: norepinephrine
Species: Homo sapiens
Database: Harmonizome dataset GeneRIF Biological Term Annotations
Set type: biological term
Association: gene-biological term associations from literature-supported statements describing functions of genes
Measurement: association by literature curation

Genes (43):
- ADRA2A (adrenoceptor alpha 2A)
- ADRA2C (adrenoceptor alpha 2C)
- ADRB1 (adrenoceptor beta 1)
- ADRB2 (adrenoceptor beta 2)
- ADRB3 (adrenoceptor beta 3)
- AGT (angiotensinogen)
- BDNF (brain derived neurotrophic factor)
- CD34 (CD34 molecule)
- CEBPB (CCAAT enhancer binding protein beta)
- CHGA (chromogranin A)
- COMT (catechol-O-methyltransferase)
- CREB1 (cAMP responsive element binding protein 1)
- CRH (corticotropin releasing hormone)
- DBH (dopamine beta-hydroxylase)
- HAND2 (heart and neural crest derivatives expressed 2)
- HRH3 (histamine receptor H3)
- IL1B (interleukin 1 beta)
- IL1RN (interleukin 1 receptor antagonist)
- IL6 (interleukin 6)
- LCN2 (lipocalin 2)
- MAOA (monoamine oxidase A)
- MAOB (monoamine oxidase B)
- MAPK14 (mitogen-activated protein kinase 14)
- NPPA (natriuretic peptide A)
- NPPB (natriuretic peptide B)
- NPY (neuropeptide Y)
- NR3C1 (nuclear receptor subfamily 3 group C member 1)
- PHOX2A (paired like homeobox 2A)
- PNMT (phenylethanolamine N-methyltransferase)
- PRKACA (protein kinase cAMP-activated catalytic subunit alpha)
- PTH1R (parathyroid hormone 1 receptor)
- PTH2R (parathyroid hormone 2 receptor)
- PTK2 (protein tyrosine kinase 2)
- REN (renin)
- SELP (selectin P)
- SLC18A1 (solute carrier family 18 member A1)
- SLC6A2 (solute carrier family 6 member 2)
- SLC6A3 (solute carrier family 6 member 3)
- SLC6A4 (solute carrier family 6 member 4)
- SNCA (synuclein alpha)
- SRC (SRC proto-oncogene, non-receptor tyrosine kinase)
- STX1A (syntaxin 1A)
- VEGFC (vascular endothelial growth factor C)
